# WHSC1L1

Organism: Homo sapiens
Source: miEAA, NPInter mature

microRNAs (35):
- hsa-miR-708-3p
- hsa-miR-485-3p
- hsa-miR-4644
- hsa-miR-182-3p
- hsa-miR-409-5p
- hsa-miR-486-3p
- hsa-miR-185-3p
- hsa-miR-33b-3p
- hsa-miR-301a-3p
- hsa-miR-3139
- hsa-miR-20b-3p
- hsa-miR-29b-2-5p
- hsa-miR-29a-5p
- hsa-miR-5688
- hsa-miR-93-3p
- hsa-miR-106a-3p
- hsa-miR-455-3p
- hsa-miR-494-3p
- hsa-miR-495-3p
- hsa-miR-193b-3p
- hsa-miR-6884-5p
- hsa-miR-4306
- hsa-miR-106b-3p
- hsa-miR-205-5p
- hsa-miR-431-5p
- hsa-miR-302d-3p
- hsa-miR-33a-3p
- hsa-miR-10b-3p
- hsa-miR-28-3p
- hsa-miR-539-3p
- hsa-miR-3184-3p
- hsa-miR-668-3p
- hsa-miR-138-2-3p
- hsa-miR-423-5p
- hsa-miR-670-5p
